C1QTNF2 (Homo sapiens): relations recorded in curated interaction databases

C1QTNF2 interacts with ADAM9 (BioGRID) [PMID 33961781]; AIRIM (IntAct/BioGRID) [PMID 32296183]; ANKRD11 (IntAct/BioGRID) [PMID 32296183]; APPBP2 (IntAct/BioGRID) [PMID 26186194, 28514442, 33961781]; ARNT (IntAct/BioGRID) [PMID 26186194, 28514442, 33961781]; ATF2 (BIND) [PMID 15546613]; BANP (IntAct/BioGRID) [PMID 32296183]; C1QTNF6 (BioGRID) [PMID 33961781]; CDC6 (BIND) [PMID 16109380]; CHIC2 (IntAct/BioGRID) [PMID 32296183]; COL12A1 (BioGRID) [PMID 33961781]; COL14A1 (IntAct/BioGRID) [PMID 26186194, 28514442, 33961781]; COL2A1 (IntAct/BioGRID) [PMID 26186194, 28514442, 33961781]; COL4A2 (IntAct/BioGRID) [PMID 26186194, 28514442]; COL5A1 (IntAct/BioGRID) [PMID 26186194, 28514442, 33961781]; COL6A1 (BioGRID) [PMID 33961781]; COL6A2 (IntAct/BioGRID) [PMID 26186194, 28514442, 33961781]; COLEC12 (IntAct/BioGRID) [PMID 26186194, 28514442, 33961781]; COLGALT2 (BioGRID) [PMID 26186194]; CSNK2A1 (BIND) [PMID 15893730]; CSNK2B (BIND) [PMID 15893730]; CTDP1 (BIND) [PMID 15893730]; DCAF6 (IntAct/BioGRID) [PMID 26186194, 28514442, 33961781]; DMXL2 (IntAct/BioGRID) [PMID 26186194, 28514442, 33961781]; DR1 (BIND) [PMID 15893730].
C1QTNF2 interacts with DRAP1 (BIND) [PMID 15893730]; E2F1 (BIND) [PMID 15706352]; E2F2 (BIND) [PMID 15706352]; E2F3 (BIND) [PMID 15706352]; E2F4 (BIND) [PMID 11799067, 15525513, 15706352, 15782160]; EGLN2 (BioGRID) [PMID 33961781]; ERCC3 (BIND) [PMID 15893730]; FCHO1 (BioGRID) [PMID 33961781]; FOXM1 (BIND) [PMID 15654331]; GNPAT (IntAct/BioGRID) [PMID 26186194, 28514442]; GPANK1 (IntAct/BioGRID) [PMID 32296183]; GTF2F1 (BIND/IntAct/BioGRID) [PMID 15893730, 26186194, 28514442, 33961781]; HPCA (IntAct/BioGRID) [PMID 32296183]; HPCAL1 (IntAct/BioGRID) [PMID 25416956, 32296183]; ITFG2 (IntAct/BioGRID) [PMID 26186194, 28514442, 33961781]; JUN (BIND) [PMID 15546613]; KCNIP3 (IntAct/BioGRID) [PMID 32296183]; KDM5A (BIND) [PMID 15949438]; KLHL12 (IntAct/BioGRID) [PMID 25416956, 32296183]; LCK (IntAct/BioGRID) [PMID 32296183]; LGALS14 (IntAct/BioGRID) [PMID 32296183]; MCM5 (BIND/IntAct/BioGRID) [PMID 16109380, 26186194, 28514442, 33961781]; MCMBP (IntAct/BioGRID) [PMID 26186194, 28514442, 33961781]; MED23 (BIND) [PMID 15893730]; MRC2 (BioGRID) [PMID 33961781].
C1QTNF2 interacts with MTX2 (IntAct/BioGRID) [PMID 32296183]; MYC (BIND) [PMID 15944709]; NCALD (IntAct/BioGRID) [PMID 25416956, 32296183]; NCS1 (IntAct/BioGRID) [PMID 32296183]; NOL4 (IntAct/BioGRID) [PMID 32296183]; ORC1 (BIND) [PMID 16109380]; ORC2 (BIND) [PMID 16109380]; ORC4 (BIND) [PMID 16109380]; P3H3 (IntAct/BioGRID) [PMID 26186194, 28514442, 33961781]; P3H4 (IntAct/BioGRID) [PMID 26186194, 28514442, 33961781]; P4HA3 (IntAct/BioGRID) [PMID 32296183]; PARP4 (BioGRID) [PMID 33961781]; PHOSPHO2 (IntAct/BioGRID) [PMID 32296183]; POLR2A (BIND) [PMID 15899964]; POLR2D (BIND) [PMID 15893730]; RB1 (BIND) [PMID 15949438]; RBL2 (BIND) [PMID 15525513, 15949438]; RHOBTB1 (BIND) [PMID 15949438]; SAE1 (BioGRID) [PMID 33961781]; SELENOO (IntAct/BioGRID) [PMID 26186194, 28514442, 33961781]; SET (BioGRID) [PMID 33961781]; STAT5A (BIND) [PMID 15735688]; SUB1 (BIND) [PMID 15893730]; SZT2 (IntAct/BioGRID) [PMID 26186194, 28514442, 33961781]; TAF1 (BIND) [PMID 15899964].
C1QTNF2 interacts with TBP (BIND) [PMID 15893730]; TCEANC (IntAct/BioGRID) [PMID 32296183]; TEP1 (BioGRID) [PMID 33961781]; TIMM8A (IntAct/BioGRID) [PMID 32296183]; TP53 (BIND) [PMID 15016801]; TRIM54 (IntAct/BioGRID) [PMID 25416956]; UBA5 (BioGRID) [PMID 33961781]; UBE2Q1 (IntAct/BioGRID) [PMID 26186194, 28514442, 33961781]; UBQLN1 (IntAct/BioGRID) [PMID 25416956]; UBQLN2 (IntAct/BioGRID) [PMID 32296183]; USP20 (BioGRID) [PMID 32296183]; VHL (IntAct/BioGRID) [PMID 26186194, 28514442, 33961781]; VSNL1 (IntAct/BioGRID) [PMID 32296183]; WDCP (IntAct/BioGRID) [PMID 26186194, 28514442, 33961781]; ZNF768 (BioGRID) [PMID 33961781].